Lung
Mus musculus, miEAA, Published specific tissue precursor

microRNAs (35):
- mmu-mir-6352
- mmu-mir-367
- mmu-mir-449a
- mmu-mir-34c
- mmu-mir-1954
- mmu-mir-199a-1
- mmu-mir-449b
- mmu-mir-6361
- mmu-mir-1941
- mmu-mir-6981
- mmu-mir-7025
- mmu-mir-7662
- mmu-mir-711
- mmu-mir-7044
- mmu-mir-466i
- mmu-mir-34b
- mmu-mir-6338
- mmu-mir-6415
- mmu-mir-718
- mmu-mir-5110
- mmu-mir-695
- mmu-mir-3967
- mmu-mir-6419
- mmu-mir-7656
- mmu-mir-449c
- mmu-mir-687
- mmu-mir-497b
- mmu-mir-6335
- mmu-mir-6345
- mmu-mir-6365
- mmu-mir-6481
- mmu-mir-7051
- mmu-mir-125a
- mmu-mir-6377
- mmu-mir-1b
